Organism: Danio rerio
Source: Alliance of Genome Resources disease annotations
Evidence codes: IEA electronic annotation

Associated genes (1):
- psat1 (phosphoserine aminotransferase 1): implicated via orthology, IEA based on PSAT1 (Hsa), SER1 (Sce)

Disease: PSAT deficiency
A serine deficiency that has material basis in deficiency of phosphoserine aminotransferase and is characterized by low concentartions of serine and flycine in plasma and cerebrospinal fluid.
Identifier: DOID:0050723
Synonyms: phosphoserine aminotransferase deficiency; PSATD
Parent terms: is a serine deficiency; is a microcephaly; is a visual epilepsy; is a Psychomotor Disorders
